GO term: protoporphyrinogen oxidase activity, oxygen as acceptor
Species: Rattus norvegicus
Database: Gene Ontology annotations
Description: Catalysis of the reaction: 3 O2 + protoporphyrinogen IX = 3 H2O2 + protoporphyrin IX.
Identifier: GO:0004729
Synonyms: oxygen-dependent protoporphyrinogen oxidase activity
Parent terms: is a oxidoreductase activity, acting on the CH-CH group of donors, oxygen as acceptor; is a protoporphyrinogen oxidase activity
Aspect: molecular function
Evidence codes: IBA biological aspect of ancestor; IDA direct assay; IEA electronic annotation; ISO sequence orthology

Genes annotated directly (1):
- Ppox (protoporphyrinogen oxidase): enables, IDA PMID:3663105; IEA; IBA; ISO
